Organism: Homo sapiens
Source: ChEA3 tissue library, circulatory
Content: genes co-expressed with the factor in samples of this tissue

Co-expressed genes (300):
PALM2AKAP2, USP18, RIGI, FBXO39, HELZ2, RSAD2, CD274, HSD3B2, CMPK2, MX1, IFIT5, RP11-476C8.2, MC5R, IFI6, DDX60L, SLC8A2, SAMD9, HERC6, IFIT3, IFIT1, TNFRSF10A, TEKT1, PRDM10, IFNA20P, CTRB2,
CTRB1, SMTNL1, MX2, OAS2, IFIH1, NPBWR1, ZNFX1, ABCB11, DASS-161H22.6, ACR, SNAPC1, ERN1, FBXO28, SMIM23, OR7E115P, ISG15, SRMS, OAS3, SP110, TDRD7, DCLRE1CP1, EPHA8, MIA-RAB4B, PNPT1, CEACAM20,
ATP2B3, EPSTI1, OAS1, RP4-641G12.3, CANX, DDX60, OASL, DTX3L, IFIT2, OR6M1, TRPM1, RP11-113K21.3, AEN, RNF213, GJB4, OR2K2, TRIM14, RRH, HSD3B1, NHLH1, SQSTM1, RPS20P23, NLRP9, CYP1A1, FAM194C,
ETV7, POLR3A, ZRSR2P1, HSD3BP5, PRSS51, SH2D4B, RRN3, HERC5, ATXN1L, ATP6V1G2-DDX39B, RNF6, TMEM62, ZBED4, FUT7, MAJIN, IRF7, PARP9, NR3C2, ARL14, GNAT1, KIFC3, RP1-102E24.6, USP36, DHX58, SLC35G2,
SLC6A13, GDF15, NXF5, PARP12, NAV2, TECTA, CAMSAP1, OLIG2, STX1A, VWA3A, PARP10, RP11-1319K7.1, RP11-195E2.2, OR6M2P, EPHA2, EXOC2, HSD17B3, RRP1B, ZCCHC2, RP11-331F4.4, CDV3, EIF2AK2, IFI44, BCAN, ZKSCAN2,
RTP4, SMTN, PLSCR2, IPPK, NOTCH1, AC017079.3, SP6, PABPC1L2B, CCNB3, KLRG2, IFI27, RP11-55J15.2, SYNJ2, OR7E26P, CDC42EP1, N4BP1, AADACP1, RP5-1055C14.6, NUP98, GAL3ST1, ACSM4, RNF148, OR10J3, NEURL3, IFITM1,
PLSCR1, UNC5CL, TLK2, MATN1, CMTR1, MARS2, HSF5, RP11-287D1.3, RP11-17M15.2, GJB5, CORO7-PAM16, LRRC59, OR52K3P, ADAR, GABRR2, CSRNP1, INO80, SMCR8, AFF3, SP140L, ARHGAP29, BNIP5, LY6G6C, COG2, ATP1B1,
RP11-1277A3.2, BRAP, GRIK4, NOP14, LMAN1L, ARHGAP24, SHFL, RP11-385D13.1, FEZ2, ESM1, ZBTB40, LRIT3, CDK17, RNF133, SLC15A3, EGFL7, AVPR2, GFM1, PKN1, AJUBA, GH1, RP11-466G12.3, CACNA1B, TRIM22, LLNLR-304A6.2,
DDX31, EN2, PRSS3P4, SP100, ALKBH1, PML, URB2, NRIP1, ZSCAN25, PARP14, GPR142, BAG5, SLC10A5, ZFP92, IFNB1, GPR4, BHLHA15, LAMB1, FASTKD2, SUPT20H, UBR4, GAK, IL33R, SLC12A7, UTP25,
SLC5A11, DDX21, PYY2, DIP2B, ALG2, CTC-487M23.8, ZFYVE26, ARFGEF2, IRAK2, SERPINE1, SRD5A2, ZNF518B, AOC2, ATE1OSP, BATF2, RPL6P12, MKRN2, OOSP1, RP11-64D22.5, XPO5, RASA3, RP11-108F13.2, AC079325.5, FUT5, CPLX3,
GMEB2, KCNG3, CLEC9A, CRK, ACHE, OR10J7P, CLDN6, TRMT44, HSD3BP4, TEX2, C7orf25, S1PR1, RP11-694I15.7, MTOR, ZC3H12C, TIGD4, RP11-362M19.1, IFI16, COG3, TRIM21, TAP1, FOSL1, TSSK5P, CSRNP2, VPS26C,
KCNA10, TRIM25, PTPRK, FERMT3, PDCD11, NLGN3, GPATCH1, POGK, IFNA22P, IL4I1, SPRTN, HGFAC, PKIA, ATP6V1B2, TBC1D30, SPTBN2, ZSWIM6, RPTOR, VN1R110P, SPHK1, UVRAG, ANKLE2, RP11-777B9.1, AC073135.8, CICP6

Transcription factor: ZNF697 (zinc finger protein 697)
